ceramide kinase activity
Bos taurus, Gene Ontology annotations

Catalysis of the reaction: an N-acylsphing-4-enine + ATP = ADP + an N-acylsphing-4-enine 1-phosphate + H+.

Identifier: GO:0001729
Parent terms: is a lipid kinase activity
Aspect: molecular function
Evidence codes: IBA biological aspect of ancestor; IEA electronic annotation

Genes annotated directly (2):
- AGK (acylglycerol kinase): enables, IEA
- CERK (ceramide kinase): enables, IEA; IBA
